FUT11 (Homo sapiens): relations recorded in MSigDB transcription factor motif sets

FUT11 has its expression controlled by CDC5L; DDIT3; ELF1; ESRRA; ETV4; FOXJ1; HNF4A; MECOM; MSX1; MYB; MYOG; NRF1; PBX1; PITX2; SP1; SREBF1; TP53.